Organism: Mus musculus
Source: MSigDB 2026.2.Mm, Mammalian Phenotype Ontology

Members (6):
Flg, Dsg3, Pkp1, Nin, Ppara, Kprp

Gene list: MP_THIN_EPIDERMIS_STRATUM_GRANULOSUM
decreased thickness of the layer of flattened cells containing basophilic granules of keratohyalin and lying just above the stratum spinosum (spiny layer) of the epidermis
Exact source: MP:0009598
